# presynaptic membrane organization

Organism: Homo sapiens
Source: Harmonizome dataset GO Biological Process Annotations 2015
Set type: biological process

The maintenance of membrane composition in a presynaptic membrane, a specialized area of membrane of the axon terminal that faces the plasma membrane of the neuron or muscle fiber with which the axon terminal establishes a synaptic junction. (Gene Ontology, GO_0097090)

Genes (10):
- CNTN2 (contactin 2)
- PTPRD (protein tyrosine phosphatase receptor type D)
- NLGN4X (neuroligin 4 X-linked)
- LRP4 (LDL receptor related protein 4)
- SYNDIG1 (synapse differentiation inducing 1)
- NLGN2 (neuroligin 2)
- NLGN3 (neuroligin 3)
- NLGN1 (neuroligin 1)
- PTEN (phosphatase and tensin homolog)
- IL1RAPL1 (interleukin 1 receptor accessory protein like 1)

Link: http://amigo.geneontology.org/amigo/term/GO:0097090
